# chloride transmembrane transport

Organism: Caenorhabditis elegans
Source: Gene Ontology annotations
Aspect: biological process
Evidence codes: IBA biological aspect of ancestor; IDA direct assay; IEA electronic annotation

The process in which chloride is transported across a membrane.

Genes annotated directly (4):
- glc-2 (Glutamate-gated chloride channel subunit beta): involved in, IDA PMID:7935817; IBA
- mod-1 (Serotonin-gated chloride channel mod-1): involved in, IDA PMID:15878844; IBA
- glc-1 (Glutamate-gated chloride channel alpha): involved in, IDA PMID:7935817; IBA
- kcc-1 (K+/Cl-Cotransporter;Solute carrier family 12 member 6): involved in, IDA PMID:9755127

Genes annotated directly: involved in, IBA (74):
- acc-1 (Acetylcholine-gated chloride channel subunit acc-1;Ligand-gated ion channel 50)
- acc-2 (Acetylcholine-gated chloride channel subunit acc-2)
- acc-3 (Acetylcholine-gated chloride channel subunit acc-3)
- acc-4 (Acetylcholine-gated ion channel acc-4;Ligand-Gated ion Channel)
- avr-14 (Ig-like domain-containing protein;Neurotransmitter-gated ion-channel ligand-binding domain-containing protein)
- avr-15 (Ig-like domain-containing protein;Neurotransmitter-gated ion-channel transmembrane domain-containing protein)
- best-1 (Bestrophin homolog 1)
- best-10 (Bestrophin homolog)
- best-11 (Bestrophin homolog)
- best-12 (Bestrophin homolog 12)
- best-13 (Bestrophin homolog 13)
- best-14 (Bestrophin homolog 14)
- best-15 (Bestrophin homolog 15)
- best-16 (Bestrophin homolog)
- best-17 (Bestrophin homolog 17)
- best-18 (Bestrophin homolog;Bestrophin homolog 18)
- best-19 (Bestrophin homolog)
- best-2 (Bestrophin homolog 2)
- best-20 (Bestrophin homolog)
- best-21 (Bestrophin homolog)
- best-22 (Bestrophin homolog;Bestrophin homolog 22)
- best-23 (Bestrophin homolog)
- best-24 (Bestrophin homolog 24)
- best-25 (Bestrophin homolog 25)
- best-26 (Bestrophin homolog 26)
- best-3 (Bestrophin homolog)
- best-4 (Bestrophin homolog)
- best-5 (Bestrophin homolog 5)
- best-6 (Bestrophin-6)
- best-7 (Bestrophin homolog)
- best-8 (Bestrophin homolog)
- best-9 (Bestrophin homolog 9)
- C09B9.85 (Bestrophin homolog)
- exp-1 (Gamma-aminobutyric acid receptor exp-1)
- gab-1 (Gamma-aminobutyric acid receptor subunit beta)
- glc-4 (Glutamate-gated ChLoride channel)
- lgc-23 (Acetylcholine receptor-like protein cup-4)
- lgc-24 (Acetylcholine receptor-like protein cup-4)
- lgc-28 (Acetylcholine receptor-like protein cup-4)
- lgc-32 (Neurotransmitter-gated ion-channel ligand-binding domain-containing protein)
- lgc-33 (Neurotransmitter-gated ion-channel ligand-binding domain-containing protein)
- lgc-34 (Neurotransmitter-gated ion-channel ligand-binding domain-containing protein)
- lgc-35 (Gamma-aminobutyric acid receptor subunit beta)
- lgc-36 (Ligand-Gated ion Channel)
- lgc-37 (Ligand-Gated ion Channel)
- lgc-38 (Gamma-aminobutyric acid receptor subunit beta)
- lgc-39 (Ligand-Gated ion Channel)
- lgc-40 (Ligand-Gated ion Channel)
- lgc-41 (Ligand-Gated ion Channel)
- lgc-42 (Ligand-Gated ion Channel)
- lgc-43 (Neurotransmitter-gated ion-channel ligand-binding domain-containing protein)
- lgc-44 (Neur_chan_LBD domain-containing protein)
- lgc-45 (Ligand-Gated ion Channel)
- lgc-46 (putative ligand-gated ion channel 46)
- lgc-47 (Ligand-gated ion channel 50)
- lgc-48 (Ligand-gated ion channel 50)
- lgc-49 (Ligand-Gated ion Channel)
- lgc-50 (Ligand-gated ion channel 50)
- lgc-51 (Ligand-Gated ion Channel)
- lgc-52 (Ligand-gated ion channel 50)
- lgc-53 (Neur_chan_memb domain-containing protein)
- lgc-54 (Ligand-Gated ion Channel)
- lgc-55 (Ligand-Gated ion Channel)
- lgc-56 (Ligand-Gated ion Channel;Ligand-gated ion channel 50)
- lgc-57 (Glycine receptor subunit beta-type 4)
- lgc-58 (Ligand-Gated ion Channel)
- sulp-1 (STAS domain-containing protein)
- sulp-2 (STAS domain-containing protein)
- sulp-3 (Sulfate permease family protein 3)
- sulp-4 (STAS domain-containing protein)
- sulp-5 (STAS domain-containing protein)
- sulp-6 (STAS domain-containing protein)
- sulp-7 (SLC26A/SulP transporter domain-containing protein;STAS domain-containing protein)
- sulp-8 (STAS domain-containing protein)

Genes annotated directly: involved in, IEA (16):
abts-1 B0303.11 clh-1 clh-2 clh-3 clh-4 dat-1 exc-4 exl-1 F10E7.9 kcc-2 kcc-3 nkcc-1 ooc-3 T04B8.5 ttyh-1

Identifier: GO:1902476
Parent terms: is a chloride transport; is a monoatomic anion transmembrane transport
